microRNA set: histamine biosynthetic process (GO:0001694)
Species: Homo sapiens
Database: miEAA, GO Annotations indirect mature

microRNAs (1):
- hsa-miR-335-5p
